Malignant germ cell tumor
Homo sapiens, Enrichr library Rare Diseases GeneRIF Gene Lists

Set type: genes associated with a disease
Resource: https://www.ncbi.nlm.nih.gov/gene/about-generif

Genes (118):
ABCB5, ADAM10, AKT1, AQP4, AURKA, BAP1, BCL2, BCL2L1, BDNF, BMI1, BRAF, BSG, CCND1, CD274, CD44, CD82, CDKN1A, CDKN2A, CTNNB1, CXCL8, CXCR4, E2F1, EGFR, EIF4E, EZH2,
FGF2, FOXM1, GJA1, GLI1, GNA11, GNAQ, GSK3B, HIF1A, HMGA2, HPSE, HSPA5, IDH1, IDH2, IGF1R, IGF2BP3, IL1B, IL6, KDM5B, KDR, KIT, KRAS, MACC1, MALAT1, MC1R, MCL1,
MET, MGMT, MIR124-1, MIR137, MIR145, MIR16-1, MIR181B1, MIR182, MIR200B, MIR203A, MIR21, MIR218-1, MIR221, MIR222, MIR320A, MIR34A, MIR373, MITF, MKI67, MMP14, MMP2, MMP9, MTDH, MTOR, MYC,
MYCN, NES, NF1, NF2, NFE2L2, NOTCH1, NRAS, OTX2, PDCD1, PIK3CA, PLK1, PROM1, PTEN, PTGS2, PTK2, PVT1, RB1, RET, ROCK1, S100B, SALL4, SDHB, SDHD, SLC7A11, SMARCA4,
SMARCB1, SOX10, SOX2, SOX9, SPP1, STAT3, TERT, TGFB1, TNFSF10, TP53, TWIST1, UCA1, VEGFA, VIM, WNT5A, YAP1, YBX1, ZEB1
